# Bicarbonate transporter, C-terminal

Organism: Homo sapiens
Source: Harmonizome dataset InterPro Predicted Protein Domain Annotations
Set type: protein domain
Association: protein-protein domain associations by sequence similarity to domain signatures
Measurement: association by computational motif search

Genes (10):
SLC4A1, SLC4A10, SLC4A11, SLC4A2, SLC4A3, SLC4A4, SLC4A5, SLC4A7, SLC4A8, SLC4A9

Link: https://www.ebi.ac.uk/interpro/entry/IPR011531
